Relations of Homo sapiens BET1 in MSigDB transcription factor motif sets, through Pathway Commons

BET1 has its expression controlled by LEF1; PAX2; STAT1; STAT5A; STAT5B.